# mitochondrial RNA catabolic process

Organism: Candida dubliniensis CD36
Source: Gene Ontology annotations
Aspect: biological process
Evidence codes: IEA electronic annotation

The chemical reactions and pathways resulting in the breakdown of RNA transcribed from the mitochondrial genome and occurring in the mitochondrion.

Genes annotated directly (1):
- PET127 (Pet127p): acts upstream of or within, IEA

Identifier: GO:0000957
Parent terms: is a mitochondrial RNA metabolic process; is a RNA catabolic process
